Organism: Homo sapiens
Source: Enrichr library Rummagene kinases
Set type: gene sets mined from supplementary tables of open-access papers
Resource: https://rummagene.com/

Genes (89):
- TPI1 (triosephosphate isomerase 1)
- CXCL6 (C-X-C motif chemokine ligand 6)
- CCL7 (C-C motif chemokine ligand 7)
- TNFRSF17 (TNF receptor superfamily member 17)
- SORD (sorbitol dehydrogenase)
- TCL1A (TCL1 family AKT coactivator A)
- CNTN2 (contactin 2)
- NAAA (N-acylethanolamine acid amidase)
- PSG4 (pregnancy specific beta-1-glycoprotein 4)
- ST8SIA6 (ST8 alpha-N-acetyl-neuraminide alpha-2,8-sialyltransferase 6)
- HSPG2 (heparan sulfate proteoglycan 2)
- GSTO1 (glutathione S-transferase omega 1)
- NAPA (NSF attachment protein alpha)
- DSC2 (desmocollin 2)
- MFAP4 (microfibril associated protein 4)
- MYBPC1 (myosin binding protein C1)
- CCL3 (C-C motif chemokine ligand 3)
- PSG7 (pregnancy specific beta-1-glycoprotein 7)
- YWHAG (tyrosine 3-monooxygenase/tryptophan 5-monooxygenase activation protein gamma)
- ADK (adenosine kinase)
- GAS1 (growth arrest specific 1)
- GRB2 (growth factor receptor bound protein 2)
- CCL8 (C-C motif chemokine ligand 8)
- MANF (mesencephalic astrocyte derived neurotrophic factor)
- SH3BP2 (SH3 domain binding protein 2)
- ROR1 (ROR family WNT receptor 1)
- SUMO3 (small ubiquitin like modifier 3)
- ROR2 (ROR family WNT receptor 2)
- UBE2N (ubiquitin conjugating enzyme E2 N)
- CEACAM1 (CEA cell adhesion molecule 1)
- DLK1 (delta like non-canonical Notch ligand 1)
- MXRA7 (matrix remodeling associated 7)
- TEK (TEK receptor tyrosine kinase)
- SELENOW (selenoprotein W)
- SIRPA (signal regulatory protein alpha)
- TIRAP (TIR domain containing adaptor protein)
- PSG3 (pregnancy specific beta-1-glycoprotein 3)
- UBE2I (ubiquitin conjugating enzyme E2 I)
- FKBP4 (FKBP prolyl isomerase 4)
- CCL3L1 (C-C motif chemokine ligand 3 like 1)
- NUCB1 (nucleobindin 1)
- LOXL3 (lysyl oxidase like 3)
- SPINK7 (serine peptidase inhibitor Kazal type 7)
- CEACAM7 (CEA cell adhesion molecule 7)
- CCL3L3 (C-C motif chemokine ligand 3 like 3)
- GSTM4 (glutathione S-transferase mu 4)
- GFRA1 (GDNF family receptor alpha 1)
- NAGLU (N-acetyl-alpha-glucosaminidase)
- LGALS4 (galectin 4)
- CXCL5 (C-X-C motif chemokine ligand 5)
- ANTXR2 (ANTXR cell adhesion molecule 2)
- PLTP (phospholipid transfer protein)
- CCL15 (C-C motif chemokine ligand 15)
- EIF5AL1 (eukaryotic translation initiation factor 5A like 1)
- PPIA (peptidylprolyl isomerase A)
- EPHB1 (EPH receptor B1)
- EIF5A (eukaryotic translation initiation factor 5A)
- PCBD1 (pterin-4 alpha-carbinolamine dehydratase 1)
- MAX (MYC associated transcriptional regulator X)
- CCL18 (C-C motif chemokine ligand 18)
- CCL23 (C-C motif chemokine ligand 23)
- CRADD (CARD and death domain containing adaptor protein)
- RAB1A (RAB1A, member RAS oncogene family)
- IL33R (interleukin 33 receptor)
- MAP2K1 (mitogen-activated protein kinase kinase 1)
- INHBC (inhibin subunit beta C)
- FAM3B (FAM3 metabolism regulating signaling molecule B)
- FKBP1B (FKBP prolyl isomerase 1B)
- ACY1 (aminoacylase 1)
- CEACAM5 (CEA cell adhesion molecule 5)
- RAC1 (Rac family small GTPase 1)
- IL5RA (interleukin 5 receptor subunit alpha)
- MFAP2 (microfibril associated protein 2)
- TNFAIP6 (TNF alpha induced protein 6)
- CEACAM6 (CEA cell adhesion molecule 6)
- TFF2 (trefoil factor 2)
- PSG6 (pregnancy specific beta-1-glycoprotein 6)
- GPC5 (glypican 5)
- DEFB1 (defensin beta 1)
- CX3CL1 (C-X3-C motif chemokine ligand 1)
- TGFBR3 (transforming growth factor beta receptor 3)
- EPHA4 (EPH receptor A4)
- UBE2NL (ubiquitin conjugating enzyme E2 N like (gene/pseudogene))
- JAG1 (jagged canonical Notch ligand 1)
- PSG9 (pregnancy specific beta-1-glycoprotein 9)
- PSG8 (pregnancy specific beta-1-glycoprotein 8)
- PSG1 (pregnancy specific beta-1-glycoprotein 1)
- UBE2K (ubiquitin conjugating enzyme E2 K)
- GABARAPL2 (GABA type A receptor associated protein like 2)

Gene set: PMC10315832-Datasheet1.pdf-10-EPHB4 EPHB4
Study: PMC10315832
